KEGG_ONE_CARBON_POOL_BY_FOLATE
Homo sapiens, MSigDB 2026.2.Hs, KEGG legacy pathways

One carbon pool by folate

Exact source: hsa00670

Members (17):
- ALDH1L1 (aldehyde dehydrogenase 1 family member L1)
- AMT (aminomethyltransferase)
- ATIC (5-aminoimidazole-4-carboxamide ribonucleotide formyltransferase/IMP cyclohydrolase)
- DHFR (dihydrofolate reductase)
- FTCD (formimidoyltransferase cyclodeaminase)
- GART (phosphoribosylglycinamide formyltransferase, phosphoribosylglycinamide synthetase, phosphoribosylaminoimidazole synthetase)
- MTFMT (mitochondrial methionyl-tRNA formyltransferase)
- MTHFD1 (methylenetetrahydrofolate dehydrogenase, cyclohydrolase and formyltetrahydrofolate synthetase 1)
- MTHFD1L (methylenetetrahydrofolate dehydrogenase (NADP+ dependent) 1 like)
- MTHFD2 (methylenetetrahydrofolate dehydrogenase (NADP+ dependent) 2, methenyltetrahydrofolate cyclohydrolase)
- MTHFD2L (methylenetetrahydrofolate dehydrogenase (NADP+ dependent) 2 like)
- MTHFR (methylenetetrahydrofolate reductase)
- MTHFS (methenyltetrahydrofolate synthetase)
- MTR (5-methyltetrahydrofolate-homocysteine methyltransferase)
- SHMT1 (serine hydroxymethyltransferase 1)
- SHMT2 (serine hydroxymethyltransferase 2)
- TYMS (thymidylate synthetase)
